Organism: Homo sapiens
Source: Harmonizome dataset TargetScan Predicted Conserved microRNA Targets
Set type: microRNA
Association: target gene-microRNA associations predicted using conserved miRNA seed sequences
Measurement: association by computational motif search

Genes (510):
PARP16 SLC35D2 PDGFRA SHROOM4 DMBX1 CBX2 CIMIP2B HERPUD2 WWP1 SEPTIN3 PPP2R2A SH3KBP1 HECTD1 UBR5 SPEG FBXO46 BCL9L SMAP2 EMILIN3 ZBTB3 MARCKSL1 SMIM7 FURIN ARHGDIA AFF3
HADHA CCDC157 ABLIM3 ELAVL4 SLC30A7 KRT86 HIP1 NAP1L4 C20orf203 LMF2 GUCA1B TANC2 PMM1 CKM SLC30A2 IGSF1 FAM219A IL27RA ILK EME1 TMEM150A GPR173 SPIB SCD5 RALY
EHMT2 RING1 DNAJC30 SPTBN1 UTP25 SEMA4G ADCY6 KCNAB2 HSPB6 FRMPD4 DPYSL5 PDXP TMEM234 JADE2 PPP3R1 DCTN2 NUP62 SMG7 SETD5 HSPA12B TCN2 CHRM1 KLHL25 CEP85 FANCE
MON1A P2RX1 CD248 PCNX3 RHO RRAD DEXI AGAP2 WDFY1 SNTA1 OPA3 PIP5K1A LRP1 TXLNA NEUROG1 PACS1 GGT7 POLR3A SLCO2B1 CPLX2 SMARCA5 MAP3K13 LINC03040 SH3BGRL3 SIRPA
ARNT CRAT LINC02898 SZRD1 LCNL1 TBC1D10A GGA1 TAB3 ADAT1 MAFF MFNG HDAC5 ELAVL3 CRHR2 CHST3 C3orf18 SLAIN2 ORAI2 RPH3AL PPP1R3B FRAT1 GOSR2 MAPKBP1 TRARG1 MPEG1
ATF7 SP7 NCS1 CPLX3 SELENON PAX7 SYNGAP1 TMCC2 KLHL21 PLXNA2 CNTFR ABCG4 SEMA3G SLC6A9 MAPRE3 L1CAM CLDN19 ZDHHC5 DLX3 EHD2 TRAM2 GARRE1 PAQR8 KDM6B BBC3
APC RANBP9 DMWD LRRC59 TMEM248 SDC3 SP6 PHOSPHO1 TFCP2L1 SHF TDRKH TYRO3 TENM1 CMTM3 POU2F2 GNPDA1 RBCK1 HMGA1 ATOSB PTMS UBE2QL1 ARB2A MDGA1 SYNPO BRD2
TNFSF8 CEP350 PRCC TPCN1 ACRBP PLEKHO2 HSPB7 UCP2 MAP3K12 SLAMF8 CLDN7 ZNF219 AK2 VPS37C SLC35F6 ATOH8 WDTC1 CELF3 NFIX PIANP CTNNBIP1 TEX261 ACVR1B DHCR24 RAB11FIP5
ZDHHC22 TAGLN PLCD3 PPP1CB RIPOR1 CELSR2 PTAR1 ACP7 RASGRF1 VPS37D ARRB2 NPLOC4 SLC8A2 KCNE4 NSUN5 PRR12 AMMECR1 TMEM109 ITGA5 VSTM2L CRY2 GBA2 SH3GL1 SH3GLB1 FBRS
ELK1 REX1BD PLCG1 FLNC MARCHF3 SLIT1 USF2 CCNK DENND1A PPP2R1A SLC37A2 SMARCC2 NUMBL ZMIZ2 C1orf115 WHRN ADGRB2 HEMK1 SCUBE3 PITX1 VSIG8 PPP1R18 EFHD2 ST8SIA5 EDA
HSPG2 CX3CL1 KIF3C LETMD1 GNB1L CSF1 RAB5B TNS2 ALX4 MOCS1 ARHGAP39 ARK2C CREB1 NALF2 GRK2 AGO3 SEZ6 CACNG8 UPK2 CDKN1A SETD1A HPCAL4 GRIN3A TLCD3B SHISA7
FOXJ2 ITGAL MAPRE2 KLF6 FLOT2 STAT3 SRF PAX5 SCNN1G FAAP20 DIAPH1 LPCAT3 SLC48A1 CADM3 RARG GPRC5C FYRD1 RERE ZNF618 CLMP GCKR ATG9A BAZ1B TTC9 AK1
MNT TXLNB ASIC1 FOXO4 MAP3K9 EFNB3 BAHD1 PDPK1 KLC2 NFYA IGFBP5 SRRM3 CD72 P2RY2 CADM4 CSK ASPNAT GRM5 LYPD5 KIFC2 CAMTA2 ASCC2 LIMD2 SOX10 NOL6
GLYR1 PPP1R16B AGO1 GGCX CLVS1 LMX1B FAIM2 CNIH2 SMPD3 STUM WAPL RHOBTB2 FAM222B ANGEL1 CNNM3 CIB1 NPTXR SLC38A1 NGFR SIPA1L3 SGSM2 CELSR3 PCDHAC2 PCDHA9 PCDHAC1
PCDHA5 CNP PCDHA8 PCDHA4 PCDHA3 PCDHA1 PCDHA13 PCDHA12 PCDHA11 PCDHA6 TMEM119 PCDHA10 PCDHA7 PCDHA2 KIAA1755 CACNA1B EPHB2 PLEKHA8 LMOD1 PHF21A ACVRL1 KCNIP3 FXYD7 MINK1 LYPD3
UBN2 KCNK15 FBXL19 MDGA2 MBD6 SHB MGAT4A IL10RA CLCF1 HCN4 MAP2K7 EIF4G1 IL17RD DOCK3 CDH24 PLXDC1 MSI1 SP1 ZDHHC7 STXBP1 INPP5K NOS1AP CRTC1 IGF2BP1 ONECUT2
ANKRD13B SGSH LARP1 CMIP TADA2B SUFU DNM2 SMAD2 FOXP3 LRCH4 FBXO41 STK16 PEX14 SENP1 SEC14L5 AAK1 SUSD6 BORCS6 ZNF831 SRC JOSD1 SBK1 KIAA0930 NNAT RNF44
CTDSP2 FOSB CBX6 BTRC CAMKV ZNF710 SDK2 STN1 PCGF5 SLC26A9 BTG1 CBFA2T3 EPHB3 FOXD2 NDST1 BSN PEA15 TLDC2 PCLO FCHSD1 ILDR2 CYB561D1 LZTS3 FOXN3 ATXN7L3
JDP2 POU2F1 KLF3 NECTIN1 GDF6 GRIK3 TNFSF14 CBX5 KATNIP STX1B HSPA12A ALPK3 IL17RA NAA40 ANKRD33B FMNL3 MXD1 FGFR1 ARHGAP26 CDC42BPA PDE4D WSCD1 SLC38A12 ARL8A BAG1
FAF2 RAB3D FZD4 TFDP2 PLXNA4 DSTYK APLN NAV1 TRAF3 ZNF512B ARFGEF3 GFRA1 DRP2 DVL3 ANKRD52 SLC6A6 TTYH3 SRRM4 MAP3K3 IGSF9B C6orf89 OLFML2A KIF1A TEAD1 LRATD1
SLC35B4 GTPBP1 FAM53B THRB ZNF609 SNPH CTIF RND2 RAB6B ZC3H7B

Gene list: hsa-miR-4505
Link: http://www.targetscan.org/cgi-bin/targetscan/vert_70/targetscan.cgi?mirg=hsa-miR-4505
